resistance to chemicals: increased (flusilazole)
Saccharomyces cerevisiae S288C, Saccharomyces Genome Database phenotype annotations

Parent terms: is a resistance to chemicals: increased

Genes whose perturbation gives this phenotype (103):
- IES2 (Ies2p): null, homozygous diploid, competitive growth, resistant at the IC50 concentration of flusilazole relative to wt PMID:32919014
- MSO1 (Mso1p): null, homozygous diploid, competitive growth, resistant at the IC50 concentration of flusilazole relative to wt PMID:32919014
- YPS7 (putative aspartic endopeptidase): null, homozygous diploid, competitive growth, resistant at the IC20 concentration of flusilazole relative to wt PMID:32919014
- LSM7 (Sm-like protein LSM7): null, homozygous diploid, competitive growth, resistant at the IC50 concentration of flusilazole relative to wt PMID:32919014
- GAG1 (Gag1p): null, homozygous diploid, competitive growth, resistant at the IC50 concentration of flusilazole relative to wt PMID:32919014
- YPL102C: null, homozygous diploid, competitive growth, resistant at the IC50 concentration of flusilazole relative to wt PMID:32919014
- HDA2 (Hda2p): null, homozygous diploid, competitive growth, resistant at the IC20 concentration of flusilazole relative to wt PMID:32919014
- RPL16B (60S ribosomal protein uL13 RPL16B): null, homozygous diploid, competitive growth, resistant at the IC50 concentration of flusilazole relative to wt PMID:32919014
- SHM2 (glycine hydroxymethyltransferase SHM2): null, homozygous diploid, competitive growth, resistant at the IC20 concentration of flusilazole relative to wt PMID:32919014
- GLC8 (PP1-complex regulatory subunit GLC8): null, homozygous diploid, competitive growth, resistant at the IC50 concentration of flusilazole relative to wt PMID:32919014
- REC104 (Rec104p): null, homozygous diploid, competitive growth, resistant at the IC50 concentration of flusilazole relative to wt PMID:32919014
- IKI3 (Elongator subunit IKI3): null, homozygous diploid, competitive growth, resistant at the IC50 concentration of flusilazole relative to wt PMID:32919014
- RAD18 (E3 ubiquitin-protein ligase RAD18): null, homozygous diploid, competitive growth, resistant at the IC20 concentration of flusilazole relative to wt PMID:32919014
- MTC7 (Mtc7p): null, homozygous diploid, competitive growth, resistant at the IC20 concentration of flusilazole relative to wt PMID:32919014
- KAP120 (karyopherin KAP120): null, homozygous diploid, competitive growth, resistant at the IC50 concentration of flusilazole relative to wt PMID:32919014
- FSF1 (Fsf1p): null, homozygous diploid, competitive growth, resistant at the IC20 concentration of flusilazole relative to wt PMID:32919014
- RPS23A (40S ribosomal protein uS12 RPS23A): null, homozygous diploid, competitive growth, resistant at the IC50 concentration of flusilazole relative to wt PMID:32919014
- FYV1 (Dubious open reading frame; unlikely to encode a functional protein, based on available experimental and comparative sequence data; not conserved in closely related Saccharomyces species; mutation decreases survival upon exposure to K1 killer toxin): null, homozygous diploid, competitive growth, resistant at the IC50 concentration of flusilazole relative to wt PMID:32919014
- RPS4B (40S ribosomal protein eS4 RPS4B): null, homozygous diploid, competitive growth, resistant at the IC50 concentration of flusilazole relative to wt PMID:32919014
- CGI121 (Cgi121p): null, homozygous diploid, competitive growth, resistant at the IC50 concentration of flusilazole relative to wt PMID:32919014
- SSO2 (syntaxin): null, homozygous diploid, competitive growth, resistant at the IC50 concentration of flusilazole relative to wt PMID:32919014
- RRP46 (exosome non-catalytic core subunit RRP46): null, heterozygous diploid, competitive growth, resistant at the IC50 concentration of flusilazole relative to wt PMID:32919014
- MSC7 (meiotic recombination directing protein): null, homozygous diploid, competitive growth, resistant at the IC50 concentration of flusilazole relative to wt PMID:32919014
- SCD6 (Scd6p): null, homozygous diploid, competitive growth, resistant at the IC50 concentration of flusilazole relative to wt PMID:32919014
- VPS52 (Vps52p): null, homozygous diploid, competitive growth, resistant at the IC50 concentration of flusilazole relative to wt PMID:32919014
- YNL198C: null, homozygous diploid, competitive growth, resistant at the IC50 concentration of flusilazole relative to wt PMID:32919014
- VSB1 (Vsb1p): null, homozygous diploid, competitive growth, resistant at the IC50 concentration of flusilazole relative to wt PMID:32919014
- COG6 (Golgi transport complex subunit COG6): null, homozygous diploid, competitive growth, resistant at the IC50 concentration of flusilazole relative to wt PMID:32919014
- RSA1 (Rsa1p): null, homozygous diploid, competitive growth, resistant at the IC50 concentration of flusilazole relative to wt PMID:32919014
- YLR402W: null, homozygous diploid, competitive growth, resistant at the IC50 concentration of flusilazole relative to wt PMID:32919014
- THP1 (Thp1p): null, homozygous diploid, competitive growth, resistant at the IC20 concentration of flusilazole relative to wt PMID:32919014
- IRC14 (Dubious open reading frame; unlikely to encode a functional protein, based on available experimental and comparative sequence data; partially overlaps the verified gene YOR136W; null mutant displays increased levels of spontaneous Rad52 foci): null, homozygous diploid, competitive growth, resistant at the IC50 concentration of flusilazole relative to wt PMID:32919014
- RPS17B (40S ribosomal protein eS17 RPS17B): null, homozygous diploid, competitive growth, resistant at the IC50 concentration of flusilazole relative to wt PMID:32919014
- KEG1 (Keg1p): null, heterozygous diploid, competitive growth, resistant at the IC50 concentration of flusilazole relative to wt PMID:32919014
- CPR7 (peptidylprolyl isomerase CPR7): null, homozygous diploid, competitive growth, resistant at the IC50 concentration of flusilazole relative to wt PMID:32919014
- VPS74 (Vps74p): null, homozygous diploid, competitive growth, resistant at the IC20 concentration of flusilazole relative to wt PMID:32919014
- SLM4 (Slm4p): null, homozygous diploid, competitive growth, resistant at the IC50 concentration of flusilazole relative to wt PMID:32919014
- CCW12 (Ccw12p): null, homozygous diploid, competitive growth, resistant at the IC50 concentration of flusilazole relative to wt PMID:32919014
- ITR1 (myo-inositol transporter ITR1): null, homozygous diploid, competitive growth, resistant at the IC50 concentration of flusilazole relative to wt PMID:32919014
- RPL43A (60S ribosomal protein eL43 RPL43A): null, homozygous diploid, competitive growth, resistant at the IC50 concentration of flusilazole relative to wt PMID:32919014
- RPS24B (40S ribosomal protein eS24 RPS24B): null, homozygous diploid, competitive growth, resistant at the IC50 concentration of flusilazole relative to wt PMID:32919014
- ERP3 (Erp3p): null, homozygous diploid, competitive growth, resistant at the IC20 concentration of flusilazole relative to wt PMID:32919014
- NBP35 (Fe-S cluster-binding ATPase): null, heterozygous diploid, competitive growth, resistant at the IC20 concentration of flusilazole relative to wt PMID:32919014
- CKA2 (casein kinase 2 catalytic subunit CKA2): null, homozygous diploid, competitive growth, resistant at the IC50 concentration of flusilazole relative to wt PMID:32919014
- VPS63 (Vps63p): null, homozygous diploid, competitive growth, resistant at the IC50 concentration of flusilazole relative to wt PMID:32919014
- UBI4 (ubiquitin): null, homozygous diploid, competitive growth, resistant at the IC20 concentration of flusilazole relative to wt PMID:32919014
- RPS11B (40S ribosomal protein uS17 RPS11B): null, homozygous diploid, competitive growth, resistant at the IC50 concentration of flusilazole relative to wt PMID:32919014
- YBL100C: null, homozygous diploid, competitive growth, resistant at the IC50 concentration of flusilazole relative to wt PMID:32919014
- NOP12 (rRNA-processing protein NOP12): null, homozygous diploid, competitive growth, resistant at the IC50 concentration of flusilazole relative to wt PMID:32919014
- RTG3 (Rtg3p): null, homozygous diploid, competitive growth, resistant at the IC50 concentration of flusilazole relative to wt PMID:32919014
- VTS1 (Vts1p): null, homozygous diploid, competitive growth, resistant at the IC20 concentration of flusilazole relative to wt PMID:32919014
- UBP14 (ubiquitin-specific protease UBP14): null, homozygous diploid, competitive growth, resistant at the IC50 concentration of flusilazole relative to wt PMID:32919014
- YER119C-A: null, homozygous diploid, competitive growth, resistant at the IC50 concentration of flusilazole relative to wt PMID:32919014
- YDR194W-A (uncharacterized protein): null, homozygous diploid, competitive growth, resistant at the IC20 concentration of flusilazole relative to wt PMID:32919014
- RPN13 (proteasome regulatory particle lid subunit RPN13): null, homozygous diploid, competitive growth, resistant at the IC50 concentration of flusilazole relative to wt PMID:32919014
- YLR012C (uncharacterized protein): null, homozygous diploid, competitive growth, resistant at the IC50 concentration of flusilazole relative to wt PMID:32919014
- RTG1 (Rtg1p): null, homozygous diploid, competitive growth, resistant at the IC50 concentration of flusilazole relative to wt PMID:32919014
- MDM20 (Mdm20p): null, homozygous diploid, competitive growth, resistant at the IC50 concentration of flusilazole relative to wt PMID:32919014
- LCL1 (Lcl1p): null, homozygous diploid, competitive growth, resistant at the IC20 concentration of flusilazole relative to wt PMID:32919014
- ALG8 (dolichyl-P-Glc:Glc1Man(9)GlcNAc(2)-PP-dolichol alpha-1,3-glucosyltransferase): null, homozygous diploid, competitive growth, resistant at the IC50 concentration of flusilazole relative to wt PMID:32919014
- YDR417C: null, homozygous diploid, competitive growth, resistant at the IC20 concentration of flusilazole relative to wt PMID:32919014
- RPL7B (60S ribosomal protein uL30 RPL7B): null, homozygous diploid, competitive growth, resistant at the IC50 concentration of flusilazole relative to wt PMID:32919014
- YNL226W: null, homozygous diploid, competitive growth, resistant at the IC50 concentration of flusilazole relative to wt PMID:32919014
- RRP8 (25S rRNA (adenine645-N1)-methyltransferase): null, homozygous diploid, competitive growth, resistant at the IC50 concentration of flusilazole relative to wt PMID:32919014
- TUM1 (thiosulfate sulfurtransferase): null, homozygous diploid, competitive growth, resistant at the IC50 concentration of flusilazole relative to wt PMID:32919014
- RPL24B (60S ribosomal protein eL24 RPL24B): null, homozygous diploid, competitive growth, resistant at the IC50 concentration of flusilazole relative to wt PMID:32919014
- HOP1 (Hop1p): null, homozygous diploid, competitive growth, resistant at the IC50 concentration of flusilazole relative to wt PMID:32919014
- TDA5 (Tda5p): null, homozygous diploid, competitive growth, resistant at the IC50 concentration of flusilazole relative to wt PMID:32919014
- RPL24A (60S ribosomal protein eL24 RPL24A): null, homozygous diploid, competitive growth, resistant at the IC20 concentration of flusilazole relative to wt PMID:32919014
- FTR1 (high-affinity iron permease FTR1): null, homozygous diploid, competitive growth, resistant at the IC20 concentration of flusilazole relative to wt PMID:32919014
- GET3 (guanine nucleotide exchange factor GET3): null, homozygous diploid, competitive growth, resistant at the IC50 concentration of flusilazole relative to wt PMID:32919014
- POP2 (CCR4-NOT core DEDD family RNase subunit POP2): null, homozygous diploid, competitive growth, resistant at the IC50 concentration of flusilazole relative to wt PMID:32919014
- ACB1 (long-chain fatty acid transporter ACB1): null, homozygous diploid, competitive growth, resistant at the IC50 concentration of flusilazole relative to wt PMID:32919014
- NOG1 (putative GTPase NOG1): null, heterozygous diploid, competitive growth, resistant at the IC20 concentration of flusilazole relative to wt PMID:32919014
- RPS18A (40S ribosomal protein uS13 RPS18A): null, homozygous diploid, competitive growth, resistant at the IC50 concentration of flusilazole relative to wt PMID:32919014
- RPS0A (40S ribosomal protein uS2 RPS0A): null, homozygous diploid, competitive growth, resistant at the IC50 concentration of flusilazole relative to wt PMID:32919014
- PTR2 (Ptr2p): null, homozygous diploid, competitive growth, resistant at the IC20 concentration of flusilazole relative to wt PMID:32919014
- LDS2 (Lds2p): null, homozygous diploid, competitive growth, resistant at the IC50 concentration of flusilazole relative to wt PMID:32919014
- YAR1 (Yar1p): null, homozygous diploid, competitive growth, resistant at the IC50 concentration of flusilazole relative to wt PMID:32919014
- UME1 (Ume1p): null, homozygous diploid, competitive growth, resistant at the IC50 concentration of flusilazole relative to wt PMID:32919014
- ROX1 (Rox1p): null, homozygous diploid, competitive growth, resistant at the IC50 concentration of flusilazole relative to wt PMID:32919014
- HPM1 (protein-histidine N-methyltransferase): null, homozygous diploid, competitive growth, resistant at the IC50 concentration of flusilazole relative to wt PMID:32919014
- TOP1 (DNA topoisomerase 1): null, homozygous diploid, competitive growth, resistant at the IC50 concentration of flusilazole relative to wt PMID:32919014
- LOC1 (Loc1p): null, homozygous diploid, competitive growth, resistant at the IC20 concentration of flusilazole relative to wt PMID:32919014
- MYG1 (Myg1p): null, homozygous diploid, competitive growth, resistant at the IC20 concentration of flusilazole relative to wt PMID:32919014
- ISW1 (chromatin-remodeling ATPase ISW1): null, homozygous diploid, competitive growth, resistant at the IC20 concentration of flusilazole relative to wt PMID:32919014
- YNL120C: null, homozygous diploid, competitive growth, resistant at the IC50 concentration of flusilazole relative to wt PMID:32919014
- COA6 (Coa6p): null, homozygous diploid, competitive growth, resistant at the IC20 concentration of flusilazole relative to wt PMID:32919014
- ELO2 (fatty acid elongase ELO2): null, homozygous diploid, competitive growth, resistant at the IC50 concentration of flusilazole relative to wt PMID:32919014
- PPZ1 (salt homeostasis regulator): null, homozygous diploid, competitive growth, resistant at the IC50 concentration of flusilazole relative to wt PMID:32919014
- SRP40 (Srp40p): null, homozygous diploid, competitive growth, resistant at the IC50 concentration of flusilazole relative to wt PMID:32919014
- ZNG1 (GTP-dependent zinc transferase): null, homozygous diploid, competitive growth, resistant at the IC50 concentration of flusilazole relative to wt PMID:32919014
- PIB2 (Pib2p): null, homozygous diploid, competitive growth, resistant at the IC20 concentration of flusilazole relative to wt PMID:32919014
- MIY2 (ubiquitinyl hydrolase 1): null, homozygous diploid, competitive growth, resistant at the IC50 concentration of flusilazole relative to wt PMID:32919014
- OPI11 (Dubious open reading frame; unlikely to encode a functional protein, based on available experimental and comparative sequence data; largely overlaps verified gene RPL43A/YPR043W; deletion confers sensitivity to GSAO): null, homozygous diploid, competitive growth, resistant at the IC50 concentration of flusilazole relative to wt PMID:32919014
- YKR040C: null, homozygous diploid, competitive growth, resistant at the IC50 concentration of flusilazole relative to wt PMID:32919014
- FET3 (ferroxidase FET3): null, homozygous diploid, competitive growth, resistant at the IC20 concentration of flusilazole relative to wt PMID:32919014
- BRP1 (Brp1p): null, homozygous diploid, competitive growth, resistant at the IC50 concentration of flusilazole relative to wt PMID:32919014
- GEF1 (Gef1p): null, homozygous diploid, competitive growth, resistant at the IC20 concentration of flusilazole relative to wt PMID:32919014
- YMR193C-A: null, homozygous diploid, competitive growth, resistant at the IC50 concentration of flusilazole relative to wt PMID:32919014
- PHO80 (Pho80p): null, homozygous diploid, competitive growth, resistant at the IC50 concentration of flusilazole relative to wt PMID:32919014
- HCR1 (translation initiation factor eIF3 core subunit j): null, homozygous diploid, competitive growth, resistant at the IC50 concentration of flusilazole relative to wt PMID:32919014
- FUM1 (fumarase FUM1): null, homozygous diploid, competitive growth, resistant at the IC20 concentration of flusilazole relative to wt PMID:32919014
